# episodic ataxia type 5

Organism: Homo sapiens
Source: Rat Genome Database disease ontology annotations
Evidence codes: EXP inferred from experiment; IAGP association of genotype and phenotype

An episodic ataxia that is characterized by dysarthria and vertigo, develops in early childhood, and has material basis in autosomal dominant inheritance of mutation in the CACNB4 gene.

Genes annotated directly (1):
- CACNB4 (calcium voltage-gated channel auxiliary subunit beta 4): EXP from CTD; IAGP from ClinVar; IAGP from OMIM; 3 more

Identifier: DOID:0050993
Synonyms: EA5
Parent terms: is a cerebellar ataxia; is a episodic ataxia
